SNX22 (Homo sapiens): relations recorded in curated interaction databases

SNX22 interacts with APEX1 (BioGRID) [PMID 28986522]; B3GALT2 (IntAct/BioGRID) [PMID 21988832]; CSNK1A1 (IntAct/BioGRID) [PMID 23455922]; CSNK1D (IntAct/BioGRID) [PMID 32707033]; CSNK1E (IntAct/BioGRID) [PMID 23455922]; DVL3 (IntAct/BioGRID/HPRD) [PMID 16189514, 32296183]; FGFR2 (IntAct/BioGRID) [PMID 28514442, 33961781]; HNF4A (BIND) [PMID 14988562]; POT1 (BioGRID) [PMID 20811636]; RIGI (BioGRID) [PMID 32513696]; SNX24 (IntAct/BioGRID) [PMID 28514442, 33961781]; SPATA46 (BioGRID) [PMID 33961781]; TERF2 (BioGRID) [PMID 20811636].